Organism: Bos taurus
Source: Gene Ontology annotations
Aspect: biological process
Evidence codes: IBA biological aspect of ancestor

Genes annotated directly: involved in, IBA (14):
A0A3Q1NAG4, AZGP1, BoLA, E1BI37, G3N2K2, G3X7K3, LOC100336795, LOC512672, LOC783508, P13752, P13753, ULBP13, ULBP17, ULBP21

GO term: antigen processing and presentation of endogenous peptide antigen via MHC class Ib
The process in which an antigen-presenting cell expresses a peptide antigen of endogenous origin on its cell surface in association with an MHC class Ib protein complex. The peptide is typically a fragment of a larger endogenous protein which has been degraded within the cell. Class Ib here refers to non-classical class I molecules, such as those of the HLA-E gene family.
Identifier: GO:0002476
Synonyms: endogenous peptide antigen processing and presentation via MHC class Ib
Parent terms: is a antigen processing and presentation of peptide antigen via MHC class Ib; is a antigen processing and presentation of endogenous peptide antigen
